store
Homo sapiens, Harmonizome dataset GeneRIF Biological Term Annotations

Set type: biological term
Association: gene-biological term associations from literature-supported statements describing functions of genes
Measurement: association by literature curation

Genes (62):
ADCY3, ADM, ADRA2A, ANG, APP, BDNF, CATSPER1, CAV1, CHRM3, CHRM5, CP, CRP, CXCR2, CXCR3, F8, FCER1A, FLT1, GAA, HAMP, HCRTR1, HP, IFNA1, IL13, IL15, IL15RA,
IL4, IL6, ITPR1, ITPR2, ITPR3, LRAT, MDFI, MFN2, NGF, NPY, NTF3, NUCB2, ORAI1, ORAI2, P2RX7, PKD1, PLA2G6, PLCG1, PRKCA, RBP1, RHOA, S100A1, SCGB1A1, SLC24A4, SLC8A1,
SNTA1, SP1, STIM1, STIM2, SYN1, TRPC1, TRPC3, TSG101, TSLP, WASF2, WFS1, XBP1
